Disease: Al Kaissi syndrome
Species: Drosophila melanogaster
Database: Alliance of Genome Resources disease annotations
Description: An autosomal recessive intellectual developmental disorder characterized by growth retardation, spine malformation, particularly of the cervical spine, dysmorphic facial features, and delayed psychomotor development with moderate to severe intellectual disability that has material basis in homozygous mutation in the CDK10 gene on chromosome 16q24.
Identifier: DOID:0070738
Synonyms: ALKAS; CDK10-related condition; growth retardation, spine malformation, dysmorphic facies, and developmental delay
Parent terms: is a autosomal recessive intellectual developmental disorder; is a syndrome; is a Growth Disorders; is a Multiple Abnormalities
Evidence codes: IEA electronic annotation

Associated genes (1):
- Cdc2rk (Cdc2-related kinase): implicated via orthology, IEA based on CDK10 (Hsa)
